DCTPP1 (Homo sapiens): relations recorded in curated interaction databases

DCTPP1 interacts with ADA2 (BioGRID) [PMID 33961781]; APEX1 (BioGRID) [PMID 28986522]; APP (BioGRID) [PMID 21832049]; AURKA (BioGRID) [PMID 32989298]; BAP1 (BioGRID) [PMID 35446349]; CAPZB (BioGRID) [PMID 22863883]; CEP192 (IntAct/BioGRID) [PMID 28514442, 33961781]; CFAP161 (IntAct/BioGRID) [PMID 27173435]; CFTR (IntAct) [PMID 29924966, 36012204]; CHMP4B (IntAct/BioGRID) [PMID 26496610]; CIAPIN1 (BioGRID) [PMID 22939629]; CRY2 (BioGRID) [PMID 25756610]; CTPS1 (BioGRID) [PMID 22863883]; CUL5 (IntAct/BioGRID) [PMID 21145461]; DDIT4L (IntAct) [PMID 32296183]; DLD (IntAct/BioGRID) [PMID 29128334]; DUSP13A (BioGRID) [PMID 27432908]; DUSP13B (BioGRID) [PMID 27432908]; DUSP26 (BioGRID) [PMID 27432908]; DUSP28 (BioGRID) [PMID 27432908]; EFTUD2 (BioGRID) [PMID 28515276]; EYA4 (IntAct/BioGRID) [PMID 27432908, 27880917, 28675297]; FMR1 (IntAct/BioGRID) [PMID 21653829]; FXR1 (IntAct/BioGRID) [PMID 21653829]; FXR2 (IntAct/BioGRID) [PMID 21653829].
DCTPP1 interacts with GNPDA1 (BioGRID) [PMID 22863883]; HERC4 (BioGRID) [PMID 22863883]; HLA-B (IntAct) [PMID 17353931]; HSCB (IntAct/BioGRID) [PMID 28380382]; LNX1 (IntAct/BioGRID) [PMID 32296183]; MAP1LC3B (BioGRID) [PMID 33545068]; MYC (BioGRID) [PMID 35013218]; MYCN (BioGRID) [PMID 35013218]; NEDD8 (IntAct/BioGRID) [PMID 21145461]; NIF3L1 (IntAct/BioGRID) [PMID 16189514]; NOA1 (IntAct/HPRD) [PMID 16169070]; NTAQ1 (IntAct/BioGRID/HPRD) [PMID 16189514, 31515488, 32296183]; NUBP1 (BioGRID) [PMID 22863883]; NXF1 (BioGRID) [PMID 22658674]; PCNA (BioGRID) [PMID 22863883]; PDE12 (BioGRID) [PMID 22863883]; PGRMC2 (HPRD) [PMID 16189514]; PLEKHA4 (BioGRID) [PMID 31091453]; PLK1 (IntAct/BioGRID) [PMID 19596235]; PSMA1 (IntAct/BioGRID) [PMID 32296183]; RAD23A (BioGRID) [PMID 22863883]; RAF1 (IntAct) [PMID 37045861]; RIN3 (IntAct/BioGRID) [PMID 32552912]; SBF2 (IntAct/BioGRID) [PMID 27880917]; SDCBP (IntAct/BioGRID) [PMID 25416956].
DCTPP1 interacts with SLC16A11 (IntAct) [PMID 28666119]; SPG21 (IntAct/BioGRID) [PMID 32296183]; TOMM70 (IntAct) [PMID 32353859, 32511329, 33060197]; TRIM67 (BioGRID) [PMID 36215168]; TULP3 (BioGRID) [PMID 33187986]; UBQLN1 (BioGRID) [PMID 22863883]; USP7 (BioGRID) [PMID 31173446]; VHL (IntAct) [PMID 17353931]; WDR4 (BioGRID) [PMID 22863883]; WWOX (BioGRID) [PMID 24550385]; XPNPEP1 (BioGRID) [PMID 22863883]; ZRANB1 (BioGRID) [PMID 35944360].